Organism: Homo sapiens
Source: miEAA, GO Annotations indirect mature

microRNAs (146):
hsa-miR-101-3p hsa-miR-103a-3p hsa-miR-106a-5p hsa-miR-106b-5p hsa-miR-107 hsa-miR-1247-3p hsa-miR-1255a hsa-miR-1255b-5p hsa-miR-125a-5p hsa-miR-125b-5p hsa-miR-1293 hsa-miR-1297 hsa-miR-1321 hsa-miR-135a-5p hsa-miR-135b-3p hsa-miR-1468-3p hsa-miR-149-3p hsa-miR-15a-5p hsa-miR-15b-5p hsa-miR-16-5p hsa-miR-17-5p hsa-miR-1827 hsa-miR-18a-5p hsa-miR-18b-5p hsa-miR-195-5p
hsa-miR-196a-3p hsa-miR-1976 hsa-miR-19a-3p hsa-miR-19b-3p hsa-miR-204-5p hsa-miR-20a-5p hsa-miR-20b-5p hsa-miR-216a-5p hsa-miR-2278 hsa-miR-2682-5p hsa-miR-26a-5p hsa-miR-26b-5p hsa-miR-29a-3p hsa-miR-302a-3p hsa-miR-302b-3p hsa-miR-302c-3p hsa-miR-302d-3p hsa-miR-302e hsa-miR-30a-5p hsa-miR-3121-5p hsa-miR-3162-5p hsa-miR-335-5p hsa-miR-34a-5p hsa-miR-34b-5p hsa-miR-34c-5p
hsa-miR-3612 hsa-miR-363-5p hsa-miR-371a-5p hsa-miR-371b-5p hsa-miR-372-3p hsa-miR-372-5p hsa-miR-373-3p hsa-miR-373-5p hsa-miR-375-3p hsa-miR-3919 hsa-miR-424-5p hsa-miR-4279 hsa-miR-4302 hsa-miR-432-3p hsa-miR-4465 hsa-miR-4468 hsa-miR-4483 hsa-miR-449a hsa-miR-449b-5p hsa-miR-449c-5p hsa-miR-4506 hsa-miR-4694-5p hsa-miR-4720-3p hsa-miR-4722-3p hsa-miR-4728-5p
hsa-miR-4735-3p hsa-miR-4739 hsa-miR-4740-3p hsa-miR-4756-5p hsa-miR-4804-3p hsa-miR-497-5p hsa-miR-5001-3p hsa-miR-5004-3p hsa-miR-513c-5p hsa-miR-514b-5p hsa-miR-519d-3p hsa-miR-520a-3p hsa-miR-520b-3p hsa-miR-520c-3p hsa-miR-520d-3p hsa-miR-520e-3p hsa-miR-520f-3p hsa-miR-526b-3p hsa-miR-539-5p hsa-miR-548ac hsa-miR-548aj-5p hsa-miR-548as-3p hsa-miR-548aw hsa-miR-548az-5p hsa-miR-548bb-3p
hsa-miR-548d-3p hsa-miR-548f-5p hsa-miR-548g-5p hsa-miR-548h-3p hsa-miR-548n hsa-miR-548t-5p hsa-miR-548x-5p hsa-miR-548z hsa-miR-568 hsa-miR-5680 hsa-miR-5692a hsa-miR-574-5p hsa-miR-580-3p hsa-miR-616-5p hsa-miR-636 hsa-miR-649 hsa-miR-6499-3p hsa-miR-650 hsa-miR-6513-3p hsa-miR-6727-3p hsa-miR-6732-5p hsa-miR-6744-5p hsa-miR-6745 hsa-miR-6747-3p hsa-miR-6752-5p
hsa-miR-6756-5p hsa-miR-6757-5p hsa-miR-6760-5p hsa-miR-6766-5p hsa-miR-6778-3p hsa-miR-6785-5p hsa-miR-6787-3p hsa-miR-6791-3p hsa-miR-6829-3p hsa-miR-6836-3p hsa-miR-6838-5p hsa-miR-6842-5p hsa-miR-6867-5p hsa-miR-6883-5p hsa-miR-6885-3p hsa-miR-7110-5p hsa-miR-8062 hsa-miR-8485 hsa-miR-873-5p hsa-miR-891b hsa-miR-93-5p

microRNA set: collagen-activated signaling pathway (GO:0038065)
